protein serine/threonine phosphatase inhibitor activity
Rattus norvegicus, Gene Ontology annotations

Binds to and stops, prevents or reduces the activity of a serine/threonine protein phosphatase, an enzyme that catalyzes the reaction: protein serine/threonine phosphate + H2O = protein serine/threonine + phosphate.

Identifier: GO:0004865
Parent terms: is a protein phosphatase inhibitor activity
Aspect: molecular function
Evidence codes: IBA biological aspect of ancestor; IDA direct assay; IEA electronic annotation; ISO sequence orthology; ISS sequence or structural similarity

Genes annotated directly (10):
- Ppp4r4 (protein phosphatase 4, regulatory subunit 4): enables, ISO
- Myoz1 (myozenin 1): enables, IEA; ISO
- Ppp1r17 (protein phosphatase 1, regulatory subunit 17): enables, ISO
- Ppp1r14bl1 (protein phosphatase 1, regulatory (inhibitor) subunit 14B like 1): enables, IBA
- Ppp1r14a (protein phosphatase 1, regulatory (inhibitor) subunit 14A): enables, IBA
- Ppp1r14b (protein phosphatase 1, regulatory (inhibitor) subunit 14B): enables, IBA
- Ppp1r14c (protein phosphatase 1, regulatory (inhibitor) subunit 14c): enables, IDA PMID:11812771; IBA; ISO
- Ppp1r14d (protein phosphatase 1, regulatory (inhibitor) subunit 14D): enables, ISS; IBA; IEA; ISO
- Tprn (taperin): enables, ISS; IEA; ISO
- Pabir1 (PP2A Aalpha (PPP2R1A) and B55A (PPP2R2A) interacting phosphatase regulator 1): enables, IEA; ISS; IBA; ISO

Genes annotated directly: enables, IEA (4):
Trir Pabir3 Pabir2 Ppp1r11
